Organism: Homo sapiens
Source: Harmonizome dataset GAD Gene-Disease Associations
Set type: disease
Association: gene-disease associations curated from genetic association studies
Measurement: genetic association by data aggregation from genome-wide association and other genetic association studies

Genes (9):
- ELMO1 (engulfment and cell motility 1)
- IP6K3 (inositol hexakisphosphate kinase 3)
- FERRY3 (FERRY endosomal RAB5 effector complex subunit 3)
- MDGA2 (MAM domain containing glycosylphosphatidylinositol anchor 2)
- CSTA (cystatin A)
- DEPDC1 (DEP domain containing 1)
- DAB2IP (DAB2 interacting protein)
- GALNTL6 (polypeptide N-acetylgalactosaminyltransferase like 6)
- ERC2 (ELKS/RAB6-interacting/CAST family member 2)

Gene set: phosphorus
